Set: very long-chain fatty acid catabolic process (GO:0042760)
Species: Drosophila melanogaster
Database: FlyEnrichr library GO Biological Process GeneRIF
Set type: genes linked to the term through PubMed papers that mention both

Genes (9):
bgm, AANATL2, ACC, hll, Acsl, Mtpalpha, Mtpbeta, slo, wat
